Organism: Homo sapiens
Source: Enrichr library Virus-Host PPI P-HIPSTer 2020
Set type: human proteins that interact, or are predicted to interact, with a virus or viral protein
Resource: http://phipster.org/

Genes (33):
MAFG RAD23B ARHGEF4 APP RPRD1B YWHAZ STAT3 SPTAN1 YWHAG PIK3R3 DNM1 YWHAQ HBM UBD EP300 YWHAH APC ATM UBC YWHAB YWHAE GRB2 BAG3 MTSS2 IQCF5
PFDN1 SRC MARVELD2 HBQ1 DNM3 STAT1 SFN FN1

Set: Kyasanur Forest disease virus prM
